# PD231549

Organism: Homo sapiens
Source: Probes & Drugs

Targets (10):
- BLM (BLM RecQ like helicase): biochemical pActivity 4.65
- MEN1 (menin 1): biochemical pActivity 4.68
- KMT2A (lysine methyltransferase 2A): biochemical pActivity 4.68
- AMPC: biochemical pActivity 5.55
- TGR: biochemical pActivity 4.3
- PLA2G1B (phospholipase A2 group IB): biochemical pActivity 4.95
- POLB (DNA polymerase beta): biochemical pActivity 4.3
- ATG4B (autophagy related 4B cysteine peptidase): biochemical pActivity 5.36
- GFER (growth factor, augmenter of liver regeneration): biochemical pActivity 5.45
- SKA: biochemical pActivity 5.78
